GO term: C-X3-C chemokine binding
Species: Homo sapiens
Database: Gene Ontology annotations
Description: Binding to a C-X3-C chemokine; C-X3-C chemokines have three amino acids between the first two cysteines of the characteristic four-cysteine motif.
Identifier: GO:0019960
Parent terms: is a chemokine binding
Aspect: molecular function
Evidence codes: IBA biological aspect of ancestor; IDA direct assay; IEA electronic annotation; ISS sequence or structural similarity

Genes annotated directly (5):
- CX3CR1 (C-X3-C motif chemokine receptor 1): enables, IDA PMID:23125415; ISS (part of cell adhesion); IEA
- ITGA4 (integrin subunit alpha 4): contributes to, IDA PMID:23125415
- ITGAV (integrin subunit alpha V): contributes to, IDA PMID:23125415
- ITGB1 (integrin subunit beta 1): contributes to, IDA PMID:23125415; IBA
- ITGB3 (integrin subunit beta 3): contributes to, IDA PMID:23125415
